PMC9582692-CAM4-11-3886-s004.doc-0-Down-regulation N 1805 7
Homo sapiens, Enrichr library Rummagene signatures

Study: PMC9582692
Set type: gene sets mined from supplementary tables of open-access papers
Resource: https://rummagene.com/

Labelled down (178):
ABCB1, ACTA2, ACTR1B, ACTRT3, AGO4, AGPS, AHNAK, AKAP12, AKAP6, AKR1C1, AKR1C2, AKR1C3, AKR1C4, ALDH3A1, ALDOC, ANG, ANPEP, ANXA3, ANXA5, APBB2, APIP, APPL1, ARHGAP5, ARL4C, ARR3,
AXL, BCL11A, BCR, BIRC6, BTN2A1, BTN2A2, BTN2A3P, C2CD2, CAST, CAV2, CAVIN3, CCNB1IP1, CCNY, CD248, CD93, CEPT1, CH25H, CHKA, CHRDL1, COL27A1, COL7A1, CORO1C, CRADD, CREB3L2, CREB5,
CRLF2, CRTC3, CXCR2, DDIT4L, DHRS3, DISC1, DNAJB4, DSG3, DST, DYRK3, ECM2, EDN1, EIF1B, EIF2B3, ENPEP, ENPP2, EOGT, EPHB1, ERCC5, F13A1, FBXO8, FERMT2, FOXO3, FYN, GCSH,
GNG12, GOLGA4, GPRC5B, GPX3, GRAMD2B, GSTM2, HERC3, HOXD9, ID3, IDH3A, IER2, IER5, IGFBP3, IP6K2, IREB2, KIAA1671, KIF5A, KLHL2, LAMA4, LAYN, LDAF1, LIMCH1, MAP1A, MAP2K6, MBNL1,
MED12, MEF2C, MRPL46, MYADM, MYLK, MYO1C, NAP1L1, NEDD4, NEK3, NFASC, NFIC, NFKBIA, NMBR, OSBPL9, OTUD4, PAN2, PAQR3, PAX3, PDCD6IP, PDLIM3, PEX3, PGAP1, PHF1, PLEKHH2, PPP1R12A,
PRKAR1B, PTCH1, PTPRB, RAB9A, RASA3, RGS13, RIMS3, RIPK4, RPA1, RRAD, SBF1, SEMA3E, SERINC3, SGSM2, SIK3, SLC12A4, SLC25A12, SLC25A36, SLC31A2, SLC43A3, SNRK, SNX19, SOD2, SPAG9, SRRM2,
ST3GAL5, STAT4, STOM, SUPT3H, SV2A, SV2C, SYNM, SYTL3, TAF1D, TAS2R10, TBC1D2B, TCEAL9, TENT5A, TGFB1I1, THUMPD1, TIPARP, TLE2, TRIO, TRPM6, TSGA10, TWIST1, UIMC1, WASF2, WNT2B, ZBTB16,
ZBTB20, ZFP36, ZFTA
